Organism: Homo sapiens
Source: Harmonizome dataset TargetScan Predicted Conserved microRNA Targets
Set type: microRNA
Association: target gene-microRNA associations predicted using conserved miRNA seed sequences
Measurement: association by computational motif search

Genes (197):
ARL3, DYNC1I1, CLPX, PAIP1, SMAD3, BECN1, RRP15, OPRK1, ATP2C1, SLC44A5, PER2, PSME3, EDEM1, CCNY, SMIM12, NCOA2, TNFSF10, ZSWIM7, PXDC1, ZBTB33, BICRAL, MEST, XKRX, VCP, MICOS10,
ARID2, WDCP, ARMCX5-GPRASP2, KPNB1, GPRASP2, ADGRB3, NREP, PTEN, CHP1, CDK8, MAP3K20, SOST, MYO10, PTPRF, NOLC1, PITPNM3, GPR68, PGAP4, MYL1, BACH2, RNF4, PCLO, MIDEAS, KLF4, PML,
PDPK1, LRRC20, TSHZ3, WDFY2, CLEC5A, FOXP1, ZNF362, RTL4, TM7SF3, KCNMB2, BHLHE41, CLPTM1, CBX5, GABPA, DCLK3, SRSF11, FSTL1, NUDT4, SOX2, CLASP2, FAM222A, ENGASE, USP32, MAP1B, CPEB2,
SH3RF2, USP6, USP25, CASR, AK2, LMO1, GLS, DDX17, MGAT3, NIPSNAP1, CPNE9, DICER1, MZT1, RTF1, ZNF592, RBFOX1, GID4, KLHDC10, RABEP1, KCTD5, DOK6, ZNF292, HIC2, APBA1, MIPOL1,
TCF4, ARMCX6, KCTD2, EN1, PTBP1, GOLGA1, MTURN, XYLT2, TNFRSF19, PATZ1, TUSC2, CHST1, ATP8B2, ANK1, WNT4, CASK, PRRT2, HBA2, IRF2, MECR, PPP3R1, ZNF704, TOB2, SP3, CNTFR,
PKN2, TRIM3, HBA1, SOX6, GRIA4, PPP1R10, SLC2A10, CTIF, MDGA1, PAPPA, WDR26, ZNF449, BAZ2A, SLC24A2, ERLIN1, ZHX3, UBE2Z, MAP4K4, PCNX1, RAB5B, CDIP1, EPN3, SOX13, H3-3B, CCDC141,
SEMA5A, FBXL20, FOXP2, MTF1, SETBP1, BCAM, UNC5C, CELF1, FBXO33, KPRP, IPO9, SRGAP3, SOX11, PLEKHA6, IRF6, AMMECR1L, LGALS8, SIPA1L3, PRXL2B, CAMK2N2, PTP4A2, FZD4, WDR82, ATP7A, RTL5,
ZXDC, SPRY4, EIF5, ERO1B, IFT70A, SMAD2, CSRNP3, TP53INP2, FMNL3, KIAA1549L, ESRRG, ETNK1, PGRMC2, SCN3B, SYNPO2, ONECUT2, PLXNA1, TENM4, TNRC6B, SRRM4, ZFHX3, EEIG1

Gene list: hsa-miR-4494
Link: http://www.targetscan.org/cgi-bin/targetscan/vert_70/targetscan.cgi?mirg=hsa-miR-4494
